# HCC1897

Organism: Homo sapiens
Source: Harmonizome dataset CCLE Cell Line Gene Expression Profiles
Set type: cell line
Association: gene-cell line associations by differential expression of gene across cell lines
Measurement: gene expression by microarray

cell line derived from lung (Cancer Cell Line Encyclopedia)

High expression (642):
SSPOP, ABCF3, VWA1, SLC22A31, UQCC4, LRRC3, HEXD, APRT, POLR2H, MAFG-AS1, BLZF1, PIAS3, TIPARP, ESYT3, NME3, ANKRD24, BAIAP3, FCN3, USF1, TUT1, LZTS2, GAA, MPRIP, EIF4G1, SMG5,
UBE2O, CFAP96, TNNI3, NUDT17, TMEM25, RNF212, LOC284600, TNK2, TAF12, CXCR1, SFTA3, HPS6, ZNF865, SUN5, DKKL1, SWI5, NOL3, H2BC21, SPRN, LINGO3, KCNQ1OT1, PLEKHN1, ASH1L, ECE1, DUSP13B,
TMEM101, B3GNT4, SRMS, CD163, TMEM270, TMEM105, SEM1, PSKH1, FAM131A, DGKQ, SPACA6, GOLGA3, NOXA1, PRR29, WDR45B, LPCAT1, KCTD2, C19orf81, SSR4P1, LMTK1, TMEM245, LOC100505710, ZNF444, PDZD7, GIGYF1,
COX6A2, GRIN2A, PNMA3, MIR1-1HG, NOAZFP, LCN1, VWA7, NAPSA, GPHA2, FBXL16, METTL26, ZNF524, FAM53C, PHETA1, LINC02878, FBXL15, GRIN1, PLCB3, POLL, CDH15, SSTR4, SHANK2-AS3, CNNM4, LOC100652768, TMEM192,
RNF126P1, C16orf89, FSCN2, CLCN2, PNMA8B, SLC9A5, PRR30, AQP7, CFAP100, HAGHL, LOC100130987, SLC6A7, RAB40C, FBXW5, BAHCC1, NPB, LRIF1, TPSG1, PRR11, KDF1, LRRC45, NKX2-1-AS1, TSSK6, HOXD1, PACSIN1,
GRM4, SFXN5, RNF7, CCDC137, CRTC1, E4F1, MRPL55, OGFOD3, SLC34A3, CHTF18, RHOT2, TPI1, COIL, GATB, SLC6A3, CNIH2, SH3RF1, MRPL43, HMGCL, DCTD, MAJIN, POLR1HASP, CYB561D1, TMEM41A, TMEM184A,
THAP3, SLC50A1, CYP2A6, CCDC197, KIAA1614, INSL3, LOC100134368, ZNF366, TUBBP5, KLK14, COX8A, DPM3, HAPLN2, CDRT15L2, GPR162, ZNF837, TSC22D2, SH2B1, HSD17B1, NT5C2, EGF, CCDC57, SAP30, H2BC10, MAML1,
PGLYRP1, ZNF784, TCAP, OGA, PHPT1, APOL5, MFSD6L, ENDOV, CLCN3, YEATS2, PTGER1, FOXD2, TCF15, PLEKHG4, SENP2, LINC00851, TMEM59L, CHRD, TMEM250, A1BG-AS1, RASSF10, IL34, TRIM55, SCPEP1, DSCR10,
LMLN, CGREF1, BNIP3, DNASE1L2, ACIN1, NOVA2, FAT1, NAT9, PRRC2C, PFDN2, PTCRA, THNSL2, KRTCAP3, ZNF500, TNFRSF18, RBPJL, ADHFE1, SEPTIN12, PPFIA4, FER1L4, ZFTRAF1, PANX2, FNDC11, MRFAP1L1, PARP10,
ZDHHC19, DYNLL2, KIF25, UFC1, KCNK16, CTSO, OST4, BSN-DT, WNT9B, FNTA, PIEZO1, EPHA10, GPSM1, SLC26A11, CHRNB2, CES4A, CDC42EP3, IGLV4-3, SLC35E2A, CARTPT, LKAAEAR1, SCNN1A, FLJ35816, CFAP410, EXOC3L1,
NXNL1, PRX, C1orf35, BRME1, MTLN, ADIRF, KIAA2013, HK3, GALT, NXNL2, DPCD, LAMTOR4, LOC146513, LMNA, GPT, LMO3, CTSF, CEP85, NKX2-8, CEP70, GPR78, NKPD1, MERTK, MYBPH, RGS11,
PIGY, GNAT1, ABHD16B, JPT1, IQCC, PRPF40B, SDS, LOC93622, BPIFA3, TMEM125, EPN1, PRKCI, KIAA0319L, CEP164, CHADL, NDOR1, RSPO4, GPR107, GFAP, GUK1, HSF4, SPTBN4, MORN1, PRM2, ZNF503,
KCNIP3, RHD, TSPYL3, ZNF212, HSPB9, ACP4, MAFG, MATN4, DHRS12, CACFD1, SPG7, LOC729970, POFUT2, TNFRSF1A, ALKBH4, TRBV7-8, HEYL, TMEM190, NPLOC4, KCNH3, FHOD1, ROM1, DNAJA1, HHIPL2, LDHD,
NUDT16L1, RPL13A, DDO, ISOC2, PRLH, PLEKHH3, TSEN34, CROCC, CEP131, OBSCN, RAB2A, ERRFI1, RHPN1, PPP1R12C, PRMT2, DGKG, MSRB1, MRPL28, OR2B6, TBC1D24, COL11A2, ZFYVE28, XYLT2, WFDC8, DOLPP1,
SYTL1, TSPAN17, DUOXA2, AMZ2, MELTF, CHRNA4, RPP25L, TMUB1, SLCO2A1, MAPK4, SNX21, CIMAP1D, KIFC2, TMEM184C, TRIM56, CYP4V2, DNASE1, TTLL11, ABCB8, PWWP2B, FAM99B, TMED8, DRC4, RAC3, PDCD1,
WBP1L, ST6GALNAC6, RAB21, RASGEF1C, DGCR5, ECI1, MRGBP, TUB, P4HB, CDH22, KCNK7, CHCHD1, TNFRSF10C, KCTD19, SPTB, ARHGEF26-AS1, SLC45A1, RNF115, H2BC7, CHRNE, NPBWR1, TMEM35B, PAGE5, NHERF4, UBN1,
AA06, LOC100507054, QRICH2, STUB1, TMEM222, MFSD11, IGLV1-40, SHBG, TOX4, MYH7, AKAP3, SAPCD2, CELA2A, PER3, B4GALT3, CARNS1, CTRC, GUCA2B, PEF1, RHCE, SLC39A11, GATD3, OR7C2, DCUN1D3, RPL39L,
TMEM74B, FLJ23867, CFAP46, SMUG1, PTPN1, F11R, CARD14, SULT1A2, RNF213, RIT1, SIGLEC1, DCDC2B, DCAF7, TMED1, LOC100288152, TNNT1, TRAPPC2L, SCUBE1, USP21, UNKL, MRGPRG-AS1, GFER, ZCCHC13, USHBP1, ARLN,
TMEM175, ZNF598, UBAP1, AVPR1B, TMEM39A, SFTA2, LAMC3, REM1, JRK, LINC00092, FAM110D, SEMA6C, SRRM3, EXOC3L4, CREBBP, AGAP11, ENO2, ZNF862, TPSAB1, FLYWCH2, OGFOD2, FAS-AS1, OMP, PRSS36, TMPRSS6,
RCOR1, FTCD, PLCH2, VPS37D, MMP17, PTPRJ, SPPL3, RAB6B, TRIM47, NAT14, NDUFC1, ZNF419, MAP1LC3C, SLC66A3, DLG5, MPPED1, ACTRT2, GRIN2C, ENTREP1, INTS5, OBP2A, WFIKKN1, GALNT7, C10orf67, TM7SF2,
VPS9D1, LOC255654, POMT1, DNAJB8, FGF11, RIMS4, CCDC142, ZNF469, C17orf58, C2CD4B, RFPL3, FBXL13, CDC25C, SFTPA2, ASPH, ATP11A, MRPL51, IGLV9-49, ZNF839, SIRT7, SRSF9, NKX2-1, ATAD3C, ARHGEF16, MYBL1,
ERMAP, IFT80, LOC100506504, TDO2, ADGRA1, SULT4A1, NYX, FOXP3, PPP1R26, LOC100286922, EFNA4, RNF170, ANKRD11, LOC692247, ABHD1, NOS2, TMEM94, GARIN5A, GALNS, RTEL1, GPX3, MUC1, CCDC9, MAP3K13, PARL,
NIT1, SAC3D1, LTBP3, YIPF2, TREH, OPRL1, SLC5A3, ST3GAL5, GJA8, UBFD1, MZT2A, HMGA1P4, KCNF1, CYB561, CACNA1H, TRIM25, NHLRC4, PDPK1, ATXN7L3B, DEFB118, TMEM208, GALR3, ARHGEF26, TEX44, ANTKMT,
LRBA, LOC375196, ZNF335, COPB2, SPSB2, SMIM14, KCTD5, CSH2, SENP3, GLTPD2, GPR27, TREX2, DHDH, LOC642852, MYL7, APOA4, IQSEC3, PRSS53, ADAM15, LOC339807, POMK, TBX20, SPR, HES4, ACTG1,
UTS2R, PGAM2, RASAL2, FTSJ3, LINC00574, MAN1B1, B4GALT2, FAM162A, TMED2, TSPAN9, FBXO45, KRT35, CCNP, BANP, C1orf53, ABCC6, PRPSAP1, GJC2, NACC1, ZNF331, SPACA4, ACTR1B, UROC1, RPL13P5, KCNC2,
NPPA, NLGN2, LOC100506286, TSTD1, DTX2P1-UPK3BP1-PMS2P11, ARL6IP1, ZNF468, PCSK1N, DSCR4, APOBEC2, DYNC1LI2, UPK3A, ZNF587, PDE4C, SLC22A6, NPFFR1, PCDHA10

Low expression (540):
AGFG1, IGLV3-25, DNAJC24, AAGAB, ERAL1, PTPN9, EEF1E1, FAM222B, ACSBG2, COX10, TUBE1, C2CD3, UGT1A6, SRFBP1, RAD51D, MIA2, MCMBP, LINC00294, MRTFA, PPIL1, SHKBP1, HIGD1A, PSG11, STRN4, KATNBL1,
EIF3M, AOX1, LOC440434, MPV17L2, GTF2F2, PMP2, OXNAD1, ARRB2, ZNF572, CSMD2, MAIP1, SACS-AS1, DYNC1LI1, HACL1, PTCD2, NOL7, RWDD1, APOBEC3A, FBXO22, MRPS31, ZWILCH, DIMT1, TRAPPC13, MMRN1, LOC100130331,
CEP120, QRSL1, KLHDC3, LYRM7, NTRK2, OSTM1, NUP88, FAM204A, PAK1IP1, EIF3K, TRIR, YWHAE, DCLRE1C, LSAMP, NAPA, FCRLB, TYW5, EIF1B, TSBP1, PLA2G3, DRG1, TCP11L1, CDH7, MTMR6, IPO11,
CAPRIN1, ACAD9, CYYR1, ADAMTS9-AS2, H2AP, ILK, GLB1L, RHOG, HPS5, OR5V1, CMSS1, TCF12, GABRG3, ATG13, LTV1, MTFMT, XRCC5, IRAK1BP1, LINC00852, LZTR1, CYB5R4, GLI1, RPUSD2, HAUS7, RASSF3,
ICE2, IDH3A, DARS2, GET3, IRF2BP1, CYP20A1, LIN37, NYNRIN, PIKFYVE, NSRP1, NSMCE4A, ARMC2, YIPF3, ARV1, CYP2C19, ZNF781, NDUFS1, TRAF6, LIG4, RBM42, EIF3J, EID2, TPP2, MAML2, GPATCH1,
RPGR, HSCB, PIBF1, IL2, MINDY3, VPS52, TRAPPC1, DAXX, PDCD2, PRKCSH, TCHH, ANXA10, URI1, COQ3, ANKRD30A, DPH3, MYO19, RAD17, ARIH1, PRUNE2, IL36B, TTC39B, ATP5F1C, CD84, MEA1,
SF3A2, IL18RAP, CCDC124, UTP15, LANCL1, LOC100507140, HAUS2, CDH11, GFM2, STRIP2, TCP1, OR1D2, FARSB, CREB1, NUDT4, ZNF317, HAUS6, TBCC, GTF2H1, RIOK1, CARF, WDR12, ZBTB2, SYT16, ZP4,
CSGALNACT2, RTN4IP1, ZNF286A, NELFE, SIRT5, RPUSD3, AK9, SMARCD1, CEBPG, SNRNP48, DLC1, GTF3C3, TIPIN, TRMT10C, NXPH2, CENPK, CALR, CRLF3, FSIP1, ENTPD1, ARPC2, IPO5, CNPY3, CLC, SLC6A1,
NIPA2, SMIM13, TRIM23, NAALAD2, TAAR1, ABHD13, NDUFAF1, PARP11, LOC284294, NDUFAF4, KANK1, DTWD1, KDM1B, PRMT5-AS1, EEF1A1, ALKBH6, PIK3C2A, HSPA14, ZBTB9, SFRP4, ADAM21, CAPNS1, GABRG1, VIP, SACM1L,
LOC729506, TSG101, GTPBP2, RPS23, SLC12A2, ZC3H13, PDZD8, LINC00520, ZNF318, WDR11, HIPK3, CCDC89, TYRP1, VWA8, TRPM7, OLFML3, UBA2, HDAC2, RAB11FIP2, UBL7, SREK1IP1, RAD51, ASCC3, AQR, RNF25,
GPS2, ZNF45, RMND1, CSTPP1, VTA1, ZNF689, FBXO38, CCNH, TACC1, DOK5, HDAC8, SAAL1, SMARCE1, SNAPC5, TAS2R16, RNGTT, PDE12, NTS, SLC25A46, LOC100130264, KDSR, PPP4R2, EIF1AY, LINC00052, CCDC90B,
PIN4, GPR85, SUMO1, HIRA, UBR2, CPED1, FKBP1A, RPE, BAG4, GPR34, LRRC55, LOC100505851, NSUN3, KCTD20, LYRM4, SLC35B3, SNAP29, FPR3, TRNT1, ST20-AS1, UBR1, SMARCAL1, COL6A3, TAF9B, CALB1,
EXOSC8, KCNV2, OR51I2, MCM9, BMF, PKM, RGS22, PI15, METTL6, SPART-AS1, CLCA2, BACH1, PFAS, CHAMP1, GTSF1, ARSB, MED1, UBA5, MRPL30, DNAL1, HECTD3, BBS12, CLASP2, BCS1L, EXOC2,
MRAP2, BAG6, LMNB1, MMUT, AADAC, MTFR2, BPIFB4, ABHD17B, CDK12, DENND4A, EPS15L1, KXD1, CALHM6, CGA, MIEF1, PSMG1, FMO9P, CSNK2B, FLCN, FSD1L, FLJ21369, LOC100652931, YJU2B, UQCRC1, ZNF365,
HSPA4, NUP43, TRIP4, CERS3, HECA, XRCC1, RAB5A, PDCD6IP, TRIM48, LOC100507250, PIAS1, F2RL2, FANCD2, THOC5, SRR, SLCO1A2, SCG3, SRSF3, TCN1, C10orf88, ZNF142, C15orf61, VAMP2, PIGW, THBS2,
LINC00486, LOC441025, DGCR11, MSH3, KPNA1, ZUP1, TIGD6, ECD, FMN2, FOXR2, C17orf75, PLK1, UTP6, NOL12, PHF12, LPAR4, EIF2S2, LLPH, ZNF101, ZNF175, TENT2, ESS2, TUBGCP4, OR7D2, CHIC1,
DDIAS, CABS1, LOC100652911, METTL21A, PDHX, DIS3L, ATE1, ACTMAP, TBPL1, DDX52, UCHL3, DPY19L3, NARS1, REPS1, LRCH1, IGSF11, RAB39A, WBP4, ERMN, SF3A1, C2orf69, CTAGE1, OR51B5, STK4, AHI1,
CUL4B, CYP4Z1, CYP2C9, LOC100507547, PLPPR4, RAD23A, NOP14-AS1, ZCCHC10, C3orf62, MAPKBP1, SYPL2, MAP3K4, ADAM12, ZKSCAN8, MPC1, CYB5R3, NUDT5, PMCH, CLIC4, CPA3, CDC123, SUV39H2, TOMM70, NAA16, MED4,
ZBTB24, PRP4K, LOC339593, ZNF215, DCAF15, CRBN, CDC20B, NAV2-AS4, GNPAT, ADAM5, ZNF230, ELOVL6, BMP5, STX5, OGG1, LGI1, ZNF587B, STAT1, PGM2, ZNF670, RFK, CNDP2, FAM81B, SAMM50, TTC27,
CEACAM6, TAMM41, ZNF143, TDRD10, ZNF717, BLMH, EFHC2, TLN1, BLOC1S3, TPM4, VPS33A, VAT1L, CLPX, TDRD3, CYP3A5, OR51E2, LY6G5B, ATIC, ZBTB39, RTTN, GID4, MRPS10, FBXO9, TARS1, ADSL,
ROS1, RAD18, C9orf85, PHIP, KIAA1586, INTS4P1, KRTAP4-9, CIMIP4, PXT1, KLHL42, TAF9, RNF6, KCNJ13, ILKAP, PLPPR5, HARBI1, TSEN2, ATF7, SKIC8, SLC25A14, ECSCR, NXPE4, LINC00488, OGFOD1, LINC02901,
LATS1, HSF2, RARB, ITM2A, GOLGA7B, SPAST, RFX6, ASCC2, TIPARP-AS1, TMEM237, KCTD18, ZNF225, SLAMF6, MRPL45, TRAK2
